cellular response to peptide hormone stimulus (GO:0071375)
Mus musculus, miEAA, GO Annotations indirect mature

microRNAs (23):
- mmu-miR-128-3p
- mmu-miR-130a-3p
- mmu-miR-130b-3p
- mmu-miR-150-5p
- mmu-miR-17-5p
- mmu-miR-19b-3p
- mmu-miR-203-3p
- mmu-miR-290a-5p
- mmu-miR-292a-5p
- mmu-miR-297a-5p
- mmu-miR-301a-3p
- mmu-miR-301b-3p
- mmu-miR-3084-3p
- mmu-miR-3087-3p
- mmu-miR-30e-5p
- mmu-miR-3110-5p
- mmu-miR-338-3p
- mmu-miR-340-5p
- mmu-miR-3470a
- mmu-miR-5107-5p
- mmu-miR-5125
- mmu-miR-5135
- mmu-miR-758-3p
